# DG(14:0/0:0/18:1n9)

Organism: Homo sapiens
Source: Harmonizome dataset HMDB Metabolites of Enzymes
Set type: metabolite
Association: protein-metabolite associations by manual literature curation
Measurement: association by literature curation

Genes (108):
VAV3, MOGAT2, PRKCG, BRAF, PRKCI, PLPP1, ROCK2, RASGRP1, ROCK1, PRKCQ, PRKCH, DGKQ, UNC13C, PRKD1, DGAT2, PLCZ1, LIPE, DGKI, RASGRP2, PNPLA4, PLCB2, PNPLA3, SLC27A1, GAL3ST1, LPL,
CDIPT, LIPG, DGAT2L6, ARHGEF28, AGK, CEL, PRKCE, PLPP2, CIT, LIPF, PRKCA, ARHGAP45, PNPLA2, CDC42BPB, PLCD1, DGAT1, MYO9B, UNC13B, PRKD2, DGKD, DGKK, SGMS2, PLEKHM3, VAV2, PLEKHM1,
AKAP13, PNLIPRP1, ARAF, AWAT1, PITPNM1, PNLIPRP3, CDS1, PLCH1, PLCB1, CHPT1, PLCB4, DAGLA, LIPC, ARHGAP29, ARHGEF2, PLCH2, DGKB, PRKCD, PLCD3, TRPC7, RASSF1, UNC13A, DGKE, KSR2, RAPGEF2,
TRPC3, PLCG2, PLCB3, PCYT1A, DGKH, DGKA, PLCG1, PRKCZ, PLCD4, PGS1, CDC42BPG, PNLIPRP2, RAF1, PLCE1, CDC42BPA, STAC3, MOGAT1, RASGRP4, CDS2, PRKD3, PNLIP, TNS2, KSR1, GMIP, TRPC6,
PRKCB, DAGLB, PLPP3, AWAT2, DEF8, MOGAT3, SGMS1, DGKG

Link: http://www.hmdb.ca/metabolites/HMDB55962
